normal chromatin binding during recovery from nitrogen starvation
Schizosaccharomyces pombe, PomBase single-locus phenotype annotations

A molecular function phenotype in which occurrence of chromatin binding by a gene product (usually a protein) in a mutant is normal (i.e. indistinguishable from wild type) in cells that are returned to nitrogen-rich medium following nitrogen starvation.

Identifier: FYPO:0003799
Synonyms: normal chromatin binding during recovery from nitrogen depletion
Parent terms: is a normal chromatin binding

Genes whose perturbation gives this phenotype (1):
- mcm4 (MCM DNA helicase complex subunit Mcm4): mcm4-tstd (fusion_or_chimera, Knockdown, microscopy) PMID:12972571
